Organism: Gallus gallus
Source: miEAA, miRBase Seed family mature

microRNAs (2):
gga-miR-12284-3p, gga-miR-12231-5p

microRNA set: GCUGUCC
